Organism: Caenorhabditis elegans
Source: WormEnrichr library Anatomic Associations WormBase 2018
Set type: genes associated with an anatomical structure

Genes (27):
- unc-7 (Innexin;Innexin unc-7)
- stam-1 (Signal transducing adapter molecule 1)
- pkd-2 (Polycystin-2)
- avr-14 (Ig-like domain-containing protein;Neurotransmitter-gated ion-channel ligand-binding domain-containing protein)
- flp-5 (GAKFIRF-amide)
- ccpp-1 (Cytosolic carboxypeptidase 1)
- klp-6 (Kinesin-like protein)
- nphp-1 (Nephrocystin-1-like protein)
- nphp-2 (ANK_REP_REGION domain-containing protein)
- cwp-5 (Coexpressed With Polycystins)
- egl-46 (Transcription factor egl-46)
- mab-21 (Protein male abnormal 21)
- lov-1 (Location of vulva defective 1)
- pros-1 (Homeobox protein prospero homolog 1)
- cho-1 (High-affinity choline transporter 1)
- atp-2 (ATP synthase subunit beta, mitochondrial)
- cil-7 (CILiary localization)
- unc-130 (Forkhead box protein unc-130)
- mapk-15 (Mitogen-activated protein kinase 15)
- dop-2 (Dopamine receptor 2)
- tba-6 (Tubulin alpha chain)
- osm-6 (Intraflagellar transport protein 52 C-terminal domain-containing protein)
- unc-17 (Vesicular acetylcholine transporter unc-17)
- osm-9 (Ion transport domain-containing protein)
- nphp-4 (uncharacterized protein)
- nlp-8 (SFDRMGGTEFGLM)
- daf-19 (RFX-like transcription factor daf-19)

Gene set: HO neuron(WBbt:0005177)
